kinesin II complex
Caenorhabditis elegans, Gene Ontology annotations

A complex consisting of two distinct motor subunits that form a heterodimer complexed with a third non-motor accessory subunit, the kinesin associated protein or KAP; the KIF3 heterodimer interacts via its C-terminal portion with KAP, which is thought to regulate the binding of the motor to cargo membranes.

Identifier: GO:0016939
Parent terms: is a kinesin complex
Aspect: cellular component
Evidence codes: IBA biological aspect of ancestor; NAS non-traceable author statement

Genes annotated directly (3):
- kap-1 (Kinesin-associated protein): part of, NAS PMID:20498083; IBA
- klp-11 (Kinesin-like protein): part of, NAS PMID:20498083
- klp-20 (Kinesin-like protein klp-20): part of, NAS PMID:20498083
